Organism: Mus musculus
Source: Mouse Genome Informatics, Mammalian Phenotype annotations of single-gene genotypes

Genes whose perturbation gives this phenotype (16):
- Agpat2 (1-acylglycerol-3-phosphate O-acyltransferase 2): Agpat2<Gt(OST438470)Lex>/Agpat2<Gt(OST438470)Lex> PMID:21051554
- Arhgef11 (Rho guanine nucleotide exchange factor 11): Arhgef11<tm1.1Mak>/Arhgef11<tm1.1Mak> PMID:26512886
- Asap1 (ArfGAP with SH3 domain, ankyrin repeat and PH domain1): Asap1<Gt(RRS873)Byg>/Asap1<Gt(RRS873)Byg> PMID:31246957
- Bscl2 (BSCL2 lipid droplet biogenesis associated, seipin): Bscl2<tm1.1Lchan>/Bscl2<tm1.1Lchan> PMID:22269949
- Coprs (coordinator of PRMT5, differentiation stimulator): Coprs<tm1.1Efab>/Coprs<tm1.1Efab> PMID:25681392
- Cspg4 (chondroitin sulfate proteoglycan 4): Cspg4<tm1Wbst>/Cspg4<tm1Wbst> PMID:22295099
- Fgl1 (fibrinogen-like protein 1): Fgl1<tm1Cuko>/Fgl1<tm1Cuko> PMID:23483972
- Gk5 (glycerol kinase 5): Gk5<m1Btlr>/Gk5<m1Btlr> PMID:28607088
- Igf2bp2 (insulin-like growth factor 2 mRNA binding protein 2): Igf2bp2<tm1Mini>/Igf2bp2<tm1Mini> PMID:25863250
- Ksr1 (kinase suppressor of ras 1): Ksr1<tm1Shaw>/Ksr1<tm1Shaw> PMID:16107706
- Lep (leptin): Lep<ob>/Lep<ob> PMID:7815168
- Ninj2 (ninjurin 2): Ninj2<em1Cqxu>/Ninj2<em1Cqxu> PMID:36504350
- Pcna (proliferating cell nuclear antigen): Pcna<tm1.1Scwh>/Pcna<tm1.1Scwh> PMID:23201573
- Phf2 (PHD finger protein 2): Phf2<tm1.1Yima>/Phf2<tm1.1Yima> PMID:23274892
- Pparg (peroxisome proliferator activated receptor gamma): Pparg<tm1Yec>/Pparg<tm1Yec> PMID:15249658
- Ptpn11 (protein tyrosine phosphatase, non-receptor type 11): Ptpn11<tm1.1Ics>/Ptpn11<+> PMID:25288766

Phenotype: decreased white fat cell number
reduction in the number of fat cells with light coloration and few mitochondria
Identifier: MP:0009131
Synonyms: decreased white adipocyte cell number; decreased white lipocyte cell number; reduced white adipocyte cell number; reduced white fat cell number; reduced white lipocyte cell number
Parent terms: is a abnormal white fat cell number
